NFS1
Homo sapiens, miEAA, miRTarBase mature

microRNAs (7):
- hsa-miR-4728-3p
- hsa-miR-582-3p
- hsa-miR-3663-5p
- hsa-miR-601
- hsa-miR-4796-5p
- hsa-miR-222-3p
- hsa-miR-1284
